GO term: protein C inhibitor-PLAU complex
Species: Mus musculus
Database: Gene Ontology annotations
Description: A heterodimeric protein complex that contains protein C inhibitor (SERPINA5) and urokinase-type plasminogen activator (PLAU); formation of the complex inhibits the serine protease activity of urokinase-type plasminogen activator.
Identifier: GO:0036027
Synonyms: PCI-PLAU complex; plasma serine protease inhibitor-PLAU complex; protein C inhibitor-U-plasminogen activator complex; protein C inhibitor-uPA complex; protein C inhibitor-urokinase-type plasminogen activator complex; serpin A5-PLAU complex
Parent terms: is a serine protease inhibitor complex
Aspect: cellular component
Evidence codes: IEA electronic annotation; ISO sequence orthology; ISS sequence or structural similarity

Genes annotated directly (1):
- Serpina5 (serine (or cysteine) peptidase inhibitor, clade A, member 5): part of, ISS; IEA; ISO
